Organism: Homo sapiens
Source: miEAA, miRBase Seed family mature

microRNAs (1):
hsa-miR-1973

microRNA set: CCGUGCA
